# B cell apoptotic process

Organism: Sus scrofa
Source: Gene Ontology annotations
Aspect: biological process
Evidence codes: IEA electronic annotation

Any apoptotic process in a B cell, a lymphocyte of B lineage with the phenotype CD19-positive and capable of B cell mediated immunity.

Genes annotated directly (1):
- BAX (BCL2 associated X, apoptosis regulator): involved in, IEA

Further genes annotated to more specific terms (1):
NFKBIZ

Identifier: GO:0001783
Synonyms: apoptosis of B cells; apoptosis of B lymphocytes; apoptosis of B-cells; apoptosis of B-lymphocytes; B cell programmed cell death by apoptosis; B lymphocyte apoptosis
Parent terms: is a lymphocyte apoptotic process
Child terms with annotated genes: B cell receptor apoptotic signaling pathway (2)
